Phenotype: Perisylvian predominant thick cortex pachygyria
Species: Homo sapiens
Database: Human Phenotype Ontology gene annotations
Description: Pachygyria with cortical thickness greater than 10 mm and a perisylvian predominant severity gradient. The severity gradient is determined based on the gyral width, with gyri typically wider than 5mm over the more severely affected regions. Perisylvian predominant gradient indicates pachygyria more severe other the occipital lobes but also includes a rare perisylvian-predominant pachygyria and a temporal predominant pachygyria.
Identifier: HP:0020190
Synonyms: Pachygyria with cortical thickness > 10 mm perisylvian predominant
Parent terms: is a Thick pachygyria

Genes with this phenotype in their diseases (3):
- ADGRG1 (adhesion G protein-coupled receptor G1): Bilateral perisylvian polymicrogyria (ORPHA:98889, frequent)
- PI4KA (phosphatidylinositol 4-kinase alpha): Bilateral perisylvian polymicrogyria (ORPHA:98889, frequent)
- SRPX2 (sushi repeat containing protein X-linked 2): Bilateral perisylvian polymicrogyria (ORPHA:98889, frequent)
